Organism: Homo sapiens
Source: Harmonizome dataset Pathway Commons Protein-Protein Interactions
Set type: interacting protein
Association: protein-protein associations from low-throughput or high-throughput protein-protein interaction data
Measurement: association by data aggregation

Genes (70):
- ATF2 (activating transcription factor 2)
- ATF3 (activating transcription factor 3)
- ATF4 (activating transcription factor 4)
- ATF7 (activating transcription factor 7)
- BACH1 (BTB domain and CNC homolog 1)
- BACH2 (BACH transcriptional regulator 2)
- BATF (basic leucine zipper ATF-like transcription factor)
- BATF2 (basic leucine zipper ATF-like transcription factor 2)
- BATF3 (basic leucine zipper ATF-like transcription factor 3)
- CDK6 (cyclin dependent kinase 6)
- CEBPA (CCAAT enhancer binding protein alpha)
- CEBPB (CCAAT enhancer binding protein beta)
- CEBPD (CCAAT enhancer binding protein delta)
- CEBPE (CCAAT enhancer binding protein epsilon)
- CEBPG (CCAAT enhancer binding protein gamma)
- COPS3 (COP9 signalosome subunit 3)
- COPS7A (COP9 signalosome subunit 7A)
- COPS8 (COP9 signalosome subunit 8)
- CREB3 (cAMP responsive element binding protein 3)
- CREB3L1 (cAMP responsive element binding protein 3 like 1)
- CREB5 (cAMP responsive element binding protein 5)
- CSNK2A1 (casein kinase 2 alpha 1)
- CUL1 (cullin 1)
- CUL3 (cullin 3)
- DBP (D-box binding PAR bZIP transcription factor)
- DGCR2 (DiGeorge syndrome critical region gene 2)
- EP300 (EP300 lysine acetyltransferase)
- EPAS1 (endothelial PAS domain protein 1)
- F2 (coagulation factor II, thrombin)
- FOS (Fos proto-oncogene, AP-1 transcription factor subunit)
- FOSB (FosB proto-oncogene, AP-1 transcription factor subunit)
- FOSL1 (FOS like 1, AP-1 transcription factor subunit)
- FOSL2 (FOS like 2, AP-1 transcription factor subunit)
- GIPC1 (GIPC PDZ domain containing family member 1)
- GP1BA (glycoprotein Ib platelet subunit alpha)
- HDAC1 (histone deacetylase 1)
- HLF (HLF transcription factor, PAR bZIP family member)
- HOXA5 (homeobox A5)
- HSD17B14 (hydroxysteroid 17-beta dehydrogenase 14)
- IKBKG (inhibitor of nuclear factor kappa B kinase regulatory subunit gamma)
- JUN (Jun proto-oncogene, AP-1 transcription factor subunit)
- JUNB (JunB proto-oncogene, AP-1 transcription factor subunit)
- JUND (JunD proto-oncogene, AP-1 transcription factor subunit)
- KEAP1 (kelch like ECH associated protein 1)
- KPNA2 (karyopherin subunit alpha 2)
- MAFF (MAF bZIP transcription factor F)
- MAFG (MAF bZIP transcription factor G)
- MAFK (MAF bZIP transcription factor K)
- MAPK11 (mitogen-activated protein kinase 11)
- MAPK12 (mitogen-activated protein kinase 12)
- MAPK13 (mitogen-activated protein kinase 13)
- MAPK14 (mitogen-activated protein kinase 14)
- MCMBP (minichromosome maintenance complex binding protein)
- NFIL3 (nuclear factor, interleukin 3 regulated)
- NRF1 (nuclear respiratory factor 1)
- PICALM (phosphatidylinositol binding clathrin assembly protein)
- POLR1D (RNA polymerase I and III subunit D)
- PPIB (peptidylprolyl isomerase B)
- RAI1 (retinoic acid induced 1)
- RPS3A (ribosomal protein S3A)
- RTL6 (retrotransposon Gag like 6)
- SPOP (speckle type BTB/POZ protein)
- SRA1 (steroid receptor RNA activator 1)
- SSX3 (SSX family member 3)
- SUMO2 (small ubiquitin like modifier 2)
- TEDC1 (tubulin epsilon and delta complex 1)
- TEF (TEF transcription factor, PAR bZIP family member)
- TRIB3 (tribbles pseudokinase 3)
- UBC (ubiquitin C)
- ZSCAN31 (zinc finger and SCAN domain containing 31)

Gene list: DDIT3
DNA-damage-inducible transcript 3. This gene encodes a member of the CCAAT/enhancer-binding protein (C/EBP) family of transcription factors. The protein functions as a dominant-negative inhibitor by forming heterodimers with other C/EBP members, such as C/EBP and LAP (liver activator protein), and preventing their DNA binding activity. The protein is implicated in adipogenesis and erythropoiesis, is activated by endoplasmic reticulum stress, and promotes apoptosis. Fusion of this gene and FUS on chromosome 16 or EWSR1 on chromosome 22 induced by translocation generates chimeric proteins in myxoid liposarcomas or Ewing sarcoma. Multiple alternatively spliced transcript variants encoding two isoforms with different length have been identified. [provided by RefSeq, Aug 2010] (NCBI Entrez Gene Database, 1649)
Link: http://www.ncbi.nlm.nih.gov/gene/1649
